# protein localization to adherens junction

Organism: Gallus gallus
Source: Gene Ontology annotations
Aspect: biological process
Evidence codes: IBA biological aspect of ancestor; IEA electronic annotation

Any process in which a protein is transported to, and/or maintained at the adherens junction.

Genes annotated directly (2):
- MPP7 (membrane palmitoylated protein 7): involved in, IBA; IEA
- SCRIB (scribble planar cell polarity protein): involved in, IEA

Identifier: GO:0071896
Synonyms: protein localisation in adherens junction; protein localisation in cell-cell adherens junction; protein localisation to adherens junction; protein localisation to cell-cell adherens junction; protein localization in adherens junction; protein localization in cell-cell adherens junction
Parent terms: is a protein localization to cell-cell junction
